piriform cortex (part 2 of 2)
Mus musculus, Alliance of Genome Resources curated wild-type expression

Identifier: EMAPA:32767
Parent terms: part of olfactory cortex
Aspect: anatomical structure

Genes expressed here, continued:
- Lrrc3 (leucine rich repeat containing 3): (TS22, RNA in situ) PMID:14681479
- Lrrk2: (TS28, RNA in situ) PMID:20403420
- Lsamp: (TS22, RNA in situ) PMID:14681479; (TS28, RNA in situ) PMID:9221918; 1 more
- Lss: (TS22, RNA in situ) PMID:14681479
- Mageh1: (TS22, RNA in situ) PMID:14681479
- Man1a2: (TS22, RNA in situ) PMID:14681479
- Man2b1: (TS22, RNA in situ) PMID:14681479
- Manf: (TS28, RNA in situ) PMID:18718866
- Maoa: (TS22, RNA in situ) PMID:14681479
- Map2: (TS26, immunohistochemistry) PMID:22101279
- Map2k1: (TS22, RNA in situ) PMID:14681479
- Map2k2: (TS22, RNA in situ) PMID:14681479
- Map2k4: (TS28, RNA in situ) PMID:10095085; (TS22, RNA in situ) PMID:14681479
- Map3k12: (TS22, RNA in situ) PMID:14681479
- Map3k14: (TS22, RNA in situ) PMID:14681479
- Map3k2: (TS22, RNA in situ) PMID:14681479
- Map3k5: (TS22, RNA in situ) PMID:14681479
- Map4k3: (TS22, RNA in situ) PMID:14681479
- Mapk1 (mitogen-activated protein kinase 1): (TS22, RNA in situ) PMID:14681479
- Mapk3 (mitogen-activated protein kinase 3): (TS22, RNA in situ) PMID:14681479
- Mapk4: (TS28, RNA in situ) PMID:20956558
- Mapk6: (TS22, RNA in situ) PMID:14681479
- Mapk8ip2: (TS22, RNA in situ) PMID:14681479
- Mapkbp1: (TS22, RNA in situ) PMID:14681479
- Marcksl1: (TS22, RNA in situ) PMID:14681479
- Mars1: (TS22, RNA in situ) PMID:14681479
- Mau2: (TS22, RNA in situ) PMID:14681479
- Mboat7: (TS22, RNA in situ) PMID:14681479
- Mccc1: (TS22, RNA in situ) PMID:14681479
- Mdh1: (TS22, RNA in situ) PMID:14681479
- Mdh2: (TS22, RNA in situ) PMID:14681479
- Me3: (TS22, RNA in situ) PMID:14681479
- Mecp2: (TS22, RNA in situ) PMID:14681479; (TS28, RNA in situ) PMID:15917271; 1 more
- Med1 (mediator complex subunit 1): (TS28, RNA in situ) PMID:12270043
- Mef2c: (TS22, RNA in situ) PMID:14681479
- Mef2d: (TS28, RNA in situ) PMID:8614558
- Meis2: (TS22, RNA in situ) PMID:14681479; (TS22, RNA in situ) PMID:9337138
- Memo1: (TS22, RNA in situ) PMID:14681479
- Mgst3: (TS22, RNA in situ) PMID:14681479
- Mif: (TS22, RNA in situ) PMID:14681479
- Mir3099: (TS25, RNA in situ) PMID:21466694
- Mirlet7d: (TS27, RNA in situ) PMID:31653921; (TS24, RNA in situ) PMID:31653921
- Mki67: (TS22, RNA in situ) PMID:14681479
- Msmo1: (TS22, RNA in situ) PMID:14681479
- Mtcl3: (TS22, RNA in situ) PMID:14681479
- Mtf2: (TS22, RNA in situ) PMID:14681479
- Mtmr6: (TS22, RNA in situ) PMID:14681479
- Mtmr7: (TS22, RNA in situ) PMID:14681479
- Mtpn: (TS22, RNA in situ) PMID:14681479
- Mtss1: (TS28, RNA in situ) PMID:12482861
- Mupc: (TS22, RNA in situ) PMID:14681479
- Mvk (mevalonate kinase): (TS22, RNA in situ) PMID:14681479
- Myoc (myocilin): (TS28, RNA in situ) PMID:10320784
- Naa20: (TS26, immunohistochemistry) PMID:22101279
- Naa25: (TS26, immunohistochemistry) PMID:22101279
- Nampt: (TS22, RNA in situ) PMID:14681479
- Nars1: (TS22, RNA in situ) PMID:14681479
- Ncam2: (TS22, RNA in situ) PMID:14681479
- Ncoa6: (TS22, RNA in situ) PMID:14681479; (TS28, RNA in situ) PMID:10681503
- Ndel1: (TS22, RNA in situ) PMID:14681479
- Ndn: (TS22, RNA in situ) PMID:14681479
- Ndufa13: (TS22, RNA in situ) PMID:14681479
- Ndufs1: (TS22, RNA in situ) PMID:14681479
- Negr1: (TS24, RNA in situ) PMID:15142957; (TS22, RNA in situ) PMID:14681479
- Nek6: (TS28, RNA in situ) PMID:11744387
- Neo1: (TS22, RNA in situ) PMID:14681479
- Neurod1 (neurogenic differentiation 1): (TS22, RNA in situ) PMID:17953485; (TS22, RNA in situ) PMID:14681479
- Neurod6: (TS22, RNA in situ) PMID:14681479; (TS22, RNA in situ) PMID:17953485
- Nexmif: (TS28, immunohistochemistry) PMID:22531377; (TS27, RNA in situ) PMID:19524067
- Nfia: (TS28, immunohistochemistry) PMID:18335562; (TS22, RNA in situ) PMID:14681479
- Nfib (nuclear factor I/B): (TS22, RNA in situ) PMID:14681479
- Nfix: (TS22, RNA in situ) PMID:14681479
- Nfs1: (TS22, RNA in situ) PMID:14681479
- Nipa1: (TS28, RNA in situ) PMID:20029941
- Nkx1-2: (TS28, RNA in situ) PMID:10681422
- Nkx2-4 (NK2 homeobox 4): (TS22, RNA in situ) PMID:14681479
- Nos1: (TS22, RNA in situ) PMID:14681479
- Nos3: (TS22, RNA in situ) PMID:14681479
- Notch3: (TS22, RNA in situ) PMID:14681479
- Npas4: (TS26, RNA in situ) PMID:38964330
- Npr2 (natriuretic peptide receptor 2): (TS22, RNA in situ) PMID:14681479
- Npy1r: (TS28, RNA in situ) PMID:9722158
- Npy5r: (TS28, RNA in situ) PMID:9722158
- Nr1d2: (TS22, RNA in situ) PMID:14681479
- Nr2c2 (nuclear receptor subfamily 2, group C, member 2): (TS28, RNA in situ) PMID:9006963
- Nr2f2: (TS22, RNA in situ) PMID:14681479
- Nr4a2: (TS22, RNA in situ) PMID:14681479
- Nrcam: (TS22, RNA in situ) PMID:14681479; (TS25, RNA in situ) PMID:30766872
- Nrg3: (TS28, RNA in situ) PMID:9275162
- Nrgn: (TS23, RNA in situ) PMID:20693275; (TS26, RNA in situ) PMID:34248495; 2 more
- Nrgnos: (TS27, RNA in situ) PMID:20693275; (TS25, RNA in situ) PMID:20693275
- Nrip1: (TS22, RNA in situ) PMID:14681479
- Nrp1: (TS26, immunohistochemistry) PMID:9742149
- Nrp2: (TS27, RNA in situ) PMID:23818142; (TS27, RNA in situ) PMID:9331348
- Nsdhl (NAD(P) dependent steroid dehydrogenase-like): (TS22, RNA in situ) PMID:14681479
- Nsf: (TS22, RNA in situ) PMID:14681479
- Nt5c2: (TS22, RNA in situ) PMID:14681479
- Nt5c3: (TS22, RNA in situ) PMID:14681479
- Ntan1: (TS22, RNA in situ) PMID:14681479
- Ntf3: (TS22, RNA in situ) PMID:14681479
- Ntm: (TS22, RNA in situ) PMID:14681479
- Ntrk3: (TS22, RNA in situ) PMID:14681479
- Nudt21: (TS22, RNA in situ) PMID:14681479
- Nuf2: (TS22, RNA in situ) PMID:14681479
- Nwd1 (NACHT and WD repeat domain containing 1): (TS28, immunohistochemistry) PMID:30004576
- Nwd2: (TS28, RNA in situ) PMID:36341976
- Odc1 (ornithine decarboxylase, structural 1): (TS22, RNA in situ) PMID:14681479
- Ogdh: (TS22, RNA in situ) PMID:14681479
- Ogt: (TS22, RNA in situ) PMID:14681479
- Olig2: (TS26, immunohistochemistry) PMID:21491541
- Omg: (TS24, immunohistochemistry) PMID:19892785
- Onecut3: (TS22, RNA in situ) PMID:14681479
- Os9: (TS22, RNA in situ) PMID:14681479
- Pafah1b1: (TS22, RNA in situ) PMID:14681479
- Pafah1b2: (TS22, RNA in situ) PMID:14681479
- Pak1: (TS22, RNA in situ) PMID:14681479
- Pak4: (TS22, RNA in situ) PMID:14681479
- Pappa2: (TS22, RNA in situ) PMID:14681479
- Parvb (parvin, beta): (TS22, RNA in situ) PMID:14681479
- Pax6: (TS26, immunohistochemistry) PMID:41630050; (TS26, RNA in situ) PMID:11050125; 3 more
- Paxbp1: (TS22, RNA in situ) PMID:14681479
- Pcbp3: (TS22, RNA in situ) PMID:14681479
- Pcdh11x: (TS27, RNA in situ) PMID:15905963
- Pcdh17: (TS22, RNA in situ) PMID:14681479
- Pcdh7 (protocadherin 7): (TS27, RNA in situ) PMID:15905963
- Pcdh9: (TS22, RNA in situ) PMID:14681479; (TS27, RNA in situ) PMID:15905963
- Pcdha: (TS22, RNA in situ) PMID:14681479
- Pcdhg: (TS22, RNA in situ) PMID:14681479
- Pcdhga12: (TS28, RNA in situ) PMID:10403819
- Pcp4: (TS22, RNA in situ) PMID:14681479
- Pcsk1n: (TS22, RNA in situ) PMID:14681479
- Pcx: (TS22, RNA in situ) PMID:14681479
- Pcyt1b: (TS22, RNA in situ) PMID:14681479
- Pde10a: (TS22, RNA in situ) PMID:14681479
- Pde1a: (TS22, RNA in situ) PMID:14681479
- Pde3b: (TS22, RNA in situ) PMID:14681479
- Pde4a: (TS22, RNA in situ) PMID:14681479
- Pde4b: (TS22, RNA in situ) PMID:14681479
- Pde4d: (TS22, RNA in situ) PMID:14681479
- Pde4dip: (TS22, RNA in situ) PMID:14681479
- Pde5a: (TS22, RNA in situ) PMID:14681479
- Pde6d: (TS22, RNA in situ) PMID:14681479
- Pde7a (phosphodiesterase 7A): (TS22, RNA in situ) PMID:14681479
- Pde8b (phosphodiesterase 8B): (TS22, RNA in situ) PMID:14681479
- Pde9a: (TS22, RNA in situ) PMID:14681479
- Pdgfra: (TS24, RNA in situ) PMID:38411929; (TS26, RNA in situ) PMID:38411929; 1 more
- Pdha2: (TS22, RNA in situ) PMID:14681479
- Pdk3: (TS22, RNA in situ) PMID:14681479
- Pds5b: (TS22, RNA in situ) PMID:14681479
- Pdxk: (TS22, RNA in situ) PMID:14681479
- Per2: (TS22, RNA in situ) PMID:14681479
- Pex14: (TS22, RNA in situ) PMID:14681479
- Pfkfb2 (6-phosphofructo-2-kinase/fructose-2,6-biphosphatase 2): (TS22, RNA in situ) PMID:14681479
- Pfkfb4: (TS22, RNA in situ) PMID:14681479
- Pfkl: (TS22, RNA in situ) PMID:14681479
- Pfkm (phosphofructokinase, muscle): (TS22, RNA in situ) PMID:14681479
- Pfkp: (TS22, RNA in situ) PMID:14681479; (TS22, RNA in situ) PMID:17626619
- Pgam1: (TS22, RNA in situ) PMID:17626619; (TS22, RNA in situ) PMID:14681479
- Pgam2: (TS22, RNA in situ) PMID:14681479
- Pgk1: (TS22, RNA in situ) PMID:14681479
- Pgm2l1: (TS22, RNA in situ) PMID:14681479
- Pgrmc1 (progesterone receptor membrane component 1): (TS22, RNA in situ) PMID:14681479
- Phactr2: (TS28, RNA in situ) PMID:22766235
- Phactr3: (TS28, RNA in situ) PMID:22766235
- Phc1: (TS22, RNA in situ) PMID:14681479
- Pias4: (TS28, RNA in situ) PMID:10854042
- Piezo1: (TS26, RNA in situ) PMID:38411929; (TS24, RNA in situ) PMID:38411929
- Pikfyve: (TS28, RNA in situ) PMID:15018809
- Pip4k2a: (TS28, RNA in situ) PMID:15018809
- Pip4k2b (phosphatidylinositol-5-phosphate 4-kinase, type II, beta): (TS28, RNA in situ) PMID:15018809
- Pip4k2c: (TS28, RNA in situ) PMID:15018809
- Pip5k1a: (TS22, RNA in situ) PMID:14681479
- Pip5k1b: (TS28, RNA in situ) PMID:15018809
- Pip5k1c (phosphatidylinositol-4-phosphate 5-kinase, type 1 gamma): (TS28, RNA in situ) PMID:15018809
- Pisd: (TS22, RNA in situ) PMID:14681479
- Pkia: (TS22, RNA in situ) PMID:14681479
- Pkm: (TS22, RNA in situ) PMID:14681479
- Pla2g12a: (TS22, RNA in situ) PMID:14681479
- Plagl1: (TS28, RNA in situ) PMID:11578877
- Plcb1: (TS22, RNA in situ) PMID:14681479
- Plcb3 (phospholipase C, beta 3): (TS22, RNA in situ) PMID:14681479
- Plcb4: (TS22, RNA in situ) PMID:14681479
- Plcd3: (TS22, RNA in situ) PMID:14681479
- Plcl2: (TS22, RNA in situ) PMID:14681479
- Pld3: (TS22, RNA in situ) PMID:14681479
- Plk2 (polo like kinase 2): (TS22, RNA in situ) PMID:14681479
- Plod1: (TS22, RNA in situ) PMID:14681479
- Plpp1: (TS22, RNA in situ) PMID:14681479
- Pls3: (TS23, RNA in situ) PMID:21862448
- Plxna2: (TS28, RNA in situ) PMID:11241833; (TS27, RNA in situ) PMID:11241833; 1 more
- Plxna3: (TS22, RNA in situ) PMID:14681479; (TS28, RNA in situ) PMID:11241833; 1 more
- Plxnc1: (TS22, RNA in situ) PMID:17953485; (TS22, RNA in situ) PMID:14681479
- Pmel: (TS22, RNA in situ) PMID:14681479
- Pnck: (TS22, RNA in situ) PMID:17953485; (TS22, RNA in situ) PMID:14681479
- Pnpo: (TS22, RNA in situ) PMID:14681479
- Pnrc1: (TS22, RNA in situ) PMID:14681479
- Podxl (podocalyxin-like): (TS22, RNA in situ) PMID:14681479; (TS27, RNA in situ) PMID:15661640; 1 more
- Pomgnt1: (TS22, RNA in situ) PMID:14681479
- Por: (TS22, RNA in situ) PMID:14681479
- Pou2f2: (TS28, RNA in situ) PMID:1550677
- Pou3f1: (TS22, RNA in situ) PMID:14681479
- Pou3f3: (TS22, RNA in situ) PMID:14681479
- Ppp1r9b (protein phosphatase 1, regulatory subunit 9B): (TS28, RNA in situ) PMID:14550532
- Ppp2ca: (TS22, RNA in situ) PMID:14681479
- Ppt1: (TS22, RNA in situ) PMID:14681479
- Prdm12: (TS22, RNA in situ) PMID:14681479
- Prdm8: (TS24, immunohistochemistry) PMID:19616129; (TS28, immunohistochemistry) PMID:19616129; 2 more
- Prdx1 (peroxiredoxin 1): (TS22, RNA in situ) PMID:14681479
- Prim2: (TS22, RNA in situ) PMID:14681479
- Prkaca: (TS28, RNA in situ) PMID:2619996; (TS22, RNA in situ) PMID:14681479
- Prkacb: (TS28, RNA in situ) PMID:2619996; (TS22, RNA in situ) PMID:14681479
- Prkag2: (TS22, RNA in situ) PMID:14681479
- Prkar1a: (TS28, RNA in situ) PMID:2619996
- Prkar1b (protein kinase, cAMP dependent regulatory, type I beta): (TS22, RNA in situ) PMID:14681479; (TS28, RNA in situ) PMID:2619996
- Prkar2a: (TS28, RNA in situ) PMID:2619996
- Prkar2b: (TS28, RNA in situ) PMID:2619996
- Prkca: (TS22, RNA in situ) PMID:14681479
- Prkcq (protein kinase C, theta): (TS28, RNA in situ) PMID:11335134; (TS27, RNA in situ) PMID:11335134
- Prkcz (protein kinase C, zeta): (TS22, RNA in situ) PMID:14681479
- Prmt2 (protein arginine N-methyltransferase 2): (TS22, RNA in situ) PMID:14681479
- Prmt8: (TS28, RNA in situ) PMID:17512914; (TS28, immunohistochemistry) PMID:19576965
- Prss12: (TS28, RNA in situ) PMID:10095086
- Prune1 (prune exopolyphosphatase): (TS22, RNA in situ) PMID:14681479
- Prune2: (TS22, RNA in situ) PMID:14681479
- Psap: (TS22, RNA in situ) PMID:14681479
- Psat1: (TS22, RNA in situ) PMID:14681479
- Psmc3: (TS22, RNA in situ) PMID:14681479
- Ptbp2: (TS22, RNA in situ) PMID:14681479
- Ptgis: (TS22, RNA in situ) PMID:14681479
- Ptgs1: (TS22, RNA in situ) PMID:14681479
- Ptprd: (TS28, immunohistochemistry) PMID:27026654; (TS22, RNA in situ) PMID:14681479
- Ptprg: (TS28, knock-in reporter) PMID:16782895
- Ptprk: (TS28, RNA in situ) PMID:9510027
- Ptprm: (TS22, RNA in situ) PMID:14681479
- Ptprt (protein tyrosine phosphatase receptor type T): (TS22, RNA in situ) PMID:14681479; (TS22, RNA in situ) PMID:17953485
- Ptpru: (TS22, RNA in situ) PMID:14681479
- Racgap1: (TS28, knock-in reporter) PMID:11287179
- Rara: (TS22, RNA in situ) PMID:14681479
- Rasd2: (TS28, RNA in situ) PMID:15199135
- Rasgrf1: (TS22, RNA in situ) PMID:14681479; (TS22, RNA in situ) PMID:17953485
- Rbfox3: (TS28, immunohistochemistry) PMID:22860215; (TS25, immunohistochemistry) PMID:1483388; 3 more
- Rcan1: (TS22, RNA in situ) PMID:14681479
- Rcan2: (TS28, immunohistochemistry) PMID:21862448; (TS23, immunohistochemistry) PMID:21862448
- Rdh13: (TS22, RNA in situ) PMID:14681479
- Rec8: (TS22, RNA in situ) PMID:14681479
- Reln: (TS22, RNA in situ) PMID:14681479; (TS27, RNA in situ) PMID:9182958; 1 more
- Rfx7: (TS22, RNA in situ) PMID:14681479
- Rgma: (TS28, RNA in situ) PMID:15053976; (TS22, RNA in situ) PMID:15053976
- Rgmb: (TS28, RNA in situ) PMID:15053976
- Ring1: (TS28, RNA in situ) PMID:16786585
- Rnf11: (TS22, RNA in situ) PMID:14681479
- Rnf149: (TS22, RNA in situ) PMID:14681479
- Robo3: (TS26, immunohistochemistry) PMID:19366869
- Rora: (TS28, immunohistochemistry) PMID:14966198; (TS28, RNA in situ) PMID:14966198
- Rorb: (TS22, RNA in situ) PMID:14681479; (TS22, RNA in situ) PMID:17953485; 1 more
- Rpp14: (TS22, RNA in situ) PMID:14681479
- Rpp25: (TS22, RNA in situ) PMID:14681479
- Rps6ka2: (TS22, RNA in situ) PMID:14681479
- Rspo1: (TS28, RNA in situ) PMID:37651925
- Rspo2: (TS28, RNA in situ) PMID:37651925
- Rspo3: (TS28, RNA in situ) PMID:37651925
- Rtn2: (TS22, RNA in situ) PMID:14681479
- Rtn4r: (TS28, RNA in situ) PMID:14664809
- Rtn4rl1 (reticulon 4 receptor-like 1): (TS28, RNA in situ) PMID:14664809
- Rtn4rl2: (TS28, RNA in situ) PMID:14664809
- Runx1t1: (TS22, RNA in situ) PMID:14681479
- Rxfp3: (TS28, RNA in situ) PMID:15351514
- Rxrg: (TS22, RNA in situ) PMID:14681479
- Samd3: (TS22, RNA in situ) PMID:17953485; (TS22, RNA in situ) PMID:14681479
- Sat1: (TS22, RNA in situ) PMID:14681479
- Satb1: (TS22, RNA in situ) PMID:14681479
- Sbk1: (TS22, RNA in situ) PMID:14681479
- Scg2: (TS22, RNA in situ) PMID:14681479
- Scrt2: (TS28, RNA in situ) PMID:16773660
- Sdha: (TS22, RNA in situ) PMID:14681479
- Sdhb: (TS22, RNA in situ) PMID:14681479
- Sdhc: (TS22, RNA in situ) PMID:14681479
- Sdhd: (TS22, RNA in situ) PMID:14681479
- Sema3a: (TS22, RNA in situ) PMID:14681479
- Sema4f: (TS27, RNA in situ) PMID:21945643; (TS26, RNA in situ) PMID:21945643; 1 more
- Sema5a: (TS22, RNA in situ) PMID:14681479
- Sema7a: (TS22, RNA in situ) PMID:14681479
- Septin5: (TS22, RNA in situ) PMID:14681479
- Septin7: (TS22, RNA in situ) PMID:14681479
- Serpinb6a: (TS27, RNA in situ) PMID:9875564
- Sertad4b (SERTA domain containing 4B): (TS22, RNA in situ) PMID:14681479
- Sfn: (TS22, RNA in situ) PMID:14681479
- Sfrp2: (TS28, RNA in situ) PMID:11222670
- Sgk3: (TS22, RNA in situ) PMID:14681479
- Sh3bgr: (TS22, RNA in situ) PMID:14681479
- Shroom1: (TS22, RNA in situ) PMID:14681479
- Siah1b: (TS22, RNA in situ) PMID:14681479
- Sik1: (TS22, RNA in situ) PMID:14681479
- Six3: (TS27, RNA in situ) PMID:15973738
- Sla: (TS22, RNA in situ) PMID:14681479; (TS22, RNA in situ) PMID:17953485
- Slc12a5: (TS23, RNA in situ) PMID:14648690
- Slc13a1: (TS22, RNA in situ) PMID:14681479
- Slc13a2: (TS22, RNA in situ) PMID:14681479
- Slc16a7: (TS22, RNA in situ) PMID:14681479
- Slc17a5 (solute carrier family 17 (anion/sugar transporter), member 5): (TS28, immunohistochemistry) PMID:16023578
- Slc17a6: (TS28, RNA in situ) PMID:29786085
- Slc17a7: (TS28, RNA in situ) PMID:29786085
- Slc1a1: (TS22, RNA in situ) PMID:14681479
- Slc20a1: (TS22, RNA in situ) PMID:14681479
- Slc22a13: (TS22, RNA in situ) PMID:14681479
- Slc22a17: (TS22, RNA in situ) PMID:14681479
- Slc25a3: (TS22, RNA in situ) PMID:14681479
- Slc27a1: (TS22, RNA in situ) PMID:14681479
- Slc27a3: (TS22, RNA in situ) PMID:14681479
- Slc29a4: (TS28, RNA in situ) PMID:17408864
- Slc30a1: (TS22, RNA in situ) PMID:14681479
- Slc30a3 (solute carrier family 30 (zinc transporter), member 3): (TS27, RNA in situ) PMID:12401442; (TS28, RNA in situ) PMID:12401442; 1 more
- Slc31a1: (TS22, RNA in situ) PMID:14681479
- Slc32a1: (TS22, RNA in situ) PMID:14681479
- Slc35e4: (TS22, RNA in situ) PMID:14681479
- Slc35f2: (TS22, RNA in situ) PMID:14681479
- Slc38a10: (TS22, RNA in situ) PMID:14681479
- Slc39a3: (TS22, RNA in situ) PMID:14681479
- Slc4a10: (TS22, RNA in situ) PMID:14681479
- Slc4a3: (TS22, RNA in situ) PMID:14681479
- Slc4a8: (TS22, RNA in situ) PMID:14681479
- Slc5a3: (TS22, RNA in situ) PMID:14681479
- Slc67a1: (TS22, RNA in situ) PMID:14681479
- Slc6a1: (TS22, RNA in situ) PMID:17953485; (TS22, RNA in situ) PMID:14681479
- Slc6a17: (TS22, RNA in situ) PMID:14681479
- Slc8a1: (TS22, RNA in situ) PMID:21862448; (TS22, RNA in situ) PMID:14681479
- Smad5 (SMAD family member 5): (TS22, RNA in situ) PMID:14681479
- Smarcd3: (TS28, RNA in situ) PMID:14701856
- Smpd1: (TS22, RNA in situ) PMID:14681479
- Smpd3 (sphingomyelin phosphodiesterase 3, neutral): (TS22, RNA in situ) PMID:14681479
- Snx3: (TS26, RNA in situ) PMID:20817026; (TS23, RNA in situ) PMID:20817026; 1 more
- Sobp: (TS28, RNA in situ) PMID:21035105
- Sod1 (superoxide dismutase 1, soluble): (TS22, RNA in situ) PMID:14681479
- Sod2: (TS22, RNA in situ) PMID:14681479
- Son: (TS22, RNA in situ) PMID:14681479
- Sorcs1 (sortilin-related VPS10 domain containing receptor 1): (TS28, RNA in situ) PMID:18315530
- Sorcs3: (TS28, RNA in situ) PMID:24715575
- Sowaha: (TS22, RNA in situ) PMID:18799682
- Sox11 (SRY (sex determining region Y)-box 11): (TS22, RNA in situ) PMID:14681479
- Sox2 (SRY (sex determining region Y)-box 2): (TS22, RNA in situ) PMID:14681479
- Sox5: (TS22, RNA in situ) PMID:14681479
- Spast: (TS22, RNA in situ) PMID:14681479
- Spcs1: (TS22, RNA in situ) PMID:14681479
- Sptlc2: (TS22, RNA in situ) PMID:14681479
- Srgap3: (TS22, RNA in situ) PMID:14681479
- Srpk1: (TS22, RNA in situ) PMID:14681479
- Sst: (TS22, immunohistochemistry) PMID:25641263; (TS22, RNA in situ) PMID:17953485; 1 more
- St3gal1: (TS22, RNA in situ) PMID:14681479
- St6gal1: (TS22, RNA in situ) PMID:14681479
- St6galnac5: (TS22, RNA in situ) PMID:14681479
- St8sia2: (TS27, RNA in situ) PMID:9231707
- Stk25: (TS22, RNA in situ) PMID:14681479
- Stmn3: (TS22, RNA in situ) PMID:14681479
- Stmn4: (TS22, RNA in situ) PMID:14681479
- Sucla2: (TS22, RNA in situ) PMID:14681479
- Sult2b1: (TS22, RNA in situ) PMID:14681479
- Suox: (TS22, RNA in situ) PMID:14681479
- Sv2a: (TS22, RNA in situ) PMID:14681479
- Sv2b: (TS22, RNA in situ) PMID:14681479; (TS23, immunohistochemistry) PMID:21862448; 1 more
- Svet1: (TS23, RNA in situ) PMID:11493521
- Svop: (TS22, RNA in situ) PMID:14681479
- Sybu: (TS28, immunohistochemistry) PMID:16750881; (TS28, RNA in situ) PMID:16750881; 1 more
- Syncrip (synaptotagmin binding, cytoplasmic RNA interacting protein): (TS22, RNA in situ) PMID:14681479
- Syne1: (TS22, RNA in situ) PMID:14681479
- Syne2: (TS22, RNA in situ) PMID:14681479
- Synj1: (TS22, RNA in situ) PMID:14681479
- Syt1: (TS22, RNA in situ) PMID:14681479
- Syt11: (TS22, RNA in situ) PMID:14681479
- Syt13 (synaptotagmin XIII): (TS22, RNA in situ) PMID:14681479
- Syt2: (TS22, RNA in situ) PMID:14681479
- Syt3 (synaptotagmin III): (TS22, RNA in situ) PMID:14681479
- Syt4: (TS22, RNA in situ) PMID:14681479
- Syt5: (TS22, RNA in situ) PMID:14681479
- Syt6: (TS22, RNA in situ) PMID:17953485; (TS22, RNA in situ) PMID:14681479
- Syt7 (synaptotagmin VII): (TS22, RNA in situ) PMID:14681479
- Tafa1: (TS26, knock-in reporter) PMID:32123192; (TS22, knock-in reporter) PMID:32123192; 3 more
- Tars3: (TS22, RNA in situ) PMID:14681479
- Tbk1: (TS22, RNA in situ) PMID:14681479
- Tbr1: (TS22, RNA in situ) PMID:14681479; (TS26, RNA in situ) PMID:11050125; 2 more
- Tcf4: (TS22, RNA in situ) PMID:14681479
- Tecpr1: (TS22, RNA in situ) PMID:17953485
- Tecr: (TS22, RNA in situ) PMID:14681479
- Tenm1: (TS22, RNA in situ) PMID:14681479
- Tenm2: (TS22, RNA in situ) PMID:14681479; (TS22, RNA in situ) PMID:17953485
- Tenm3: (TS22, RNA in situ) PMID:14681479
- Tesk2: (TS22, RNA in situ) PMID:14681479
- Th: (TS22, RNA in situ) PMID:14681479; (TS26, immunohistochemistry) PMID:41630050
- Thra: (TS22, RNA in situ) PMID:14681479
- Timeless: (TS28, RNA in situ) PMID:12875843
- Timp2: (TS28, RNA in situ) PMID:9285822
- Tkt: (TS22, RNA in situ) PMID:14681479
- Tle1: (TS22, RNA in situ) PMID:14681479
- Tle3: (TS22, RNA in situ) PMID:14681479
- Tlr7: (TS28, immunohistochemistry) PMID:22666391
- Tmeff1: (TS28, RNA in situ) PMID:11025219; (TS22, RNA in situ) PMID:14681479
- Tmem131l: (TS22, RNA in situ) PMID:14681479; (TS22, RNA in situ) PMID:17953485
- Tmem176b: (TS22, RNA in situ) PMID:14681479
- Tmem50b: (TS22, RNA in situ) PMID:14681479
- Tnk2: (TS28, RNA in situ) PMID:16750431; (TS28, RNA in situ) PMID:16052498; 3 more
- Tnrc6a (trinucleotide repeat containing 6a): (TS22, RNA in situ) PMID:14681479
- Tomm70a: (TS22, RNA in situ) PMID:14681479
- Top2a: (TS22, RNA in situ) PMID:14681479
- Tpi1: (TS22, RNA in situ) PMID:14681479; (TS22, RNA in situ) PMID:17626619
- Traf4 (TNF receptor associated factor 4): (TS22, RNA in situ) PMID:14681479
- Trappc10: (TS22, RNA in situ) PMID:14681479
- Trerf1: (TS28, RNA in situ) PMID:12556907
- Trim25: (TS22, RNA in situ) PMID:14681479
- Trim9: (TS22, RNA in situ) PMID:14681479; (TS22, RNA in situ) PMID:17953485; 1 more
- Trp53inp1: (TS22, RNA in situ) PMID:14681479
- Tsc22d1: (TS22, RNA in situ) PMID:14681479
- Tspan5: (TS22, RNA in situ) PMID:11472858; (TS27, RNA in situ) PMID:11472858; 2 more
- Tst: (TS22, RNA in situ) PMID:14681479
- Ttc3: (TS22, RNA in situ) PMID:14681479
- Ttyh1: (TS22, RNA in situ) PMID:14681479; (TS22, RNA in situ) PMID:17953485
- Tuba8: (TS26, RNA in situ) PMID:19896110
- Tubb4a: (TS22, RNA in situ) PMID:14681479
- Tusc3: (TS22, RNA in situ) PMID:14681479
- Txnip: (TS22, RNA in situ) PMID:14681479
- Ube2k (ubiquitin-conjugating enzyme E2K): (TS22, RNA in situ) PMID:14681479
- Ube3b: (TS22, RNA in situ) PMID:14681479
- Ube3c: (TS22, RNA in situ) PMID:14681479
- Ube4b: (TS22, RNA in situ) PMID:14681479
- Ubr4: (TS22, RNA in situ) PMID:14681479
- Uchl1: (TS22, RNA in situ) PMID:14681479
- Ulk2: (TS22, RNA in situ) PMID:14681479
- Ulk4: (TS28, immunohistochemistry) PMID:24284070
- Unc5b: (TS23, RNA in situ) PMID:21673655
- Unc5d: (TS23, RNA in situ) PMID:21673655
- Uqcc1: (TS28, RNA in situ) PMID:11118897
- Uqcrc1: (TS22, RNA in situ) PMID:14681479
- Uqcrc2: (TS22, RNA in situ) PMID:14681479
- Uqcrh: (TS22, RNA in situ) PMID:14681479
- Uros (uroporphyrinogen III synthase): (TS22, RNA in situ) PMID:14681479
- Usp8: (TS27, immunohistochemistry) PMID:20633544
- Vamp2: (TS22, RNA in situ) PMID:14681479
- Vdac2: (TS22, RNA in situ) PMID:14681479
- Vim: (TS22, RNA in situ) PMID:14681479
- Vldlr: (TS22, RNA in situ) PMID:14681479
- Wdr11: (TS28, RNA in situ) PMID:20887964
- Wdr62: (TS28, RNA in situ) PMID:20729831
- Wdr83: (TS27, immunohistochemistry) PMID:41381792; (TS28, immunohistochemistry) PMID:41381792
- Wfs1: (TS27, RNA in situ) PMID:24694561; (TS26, RNA in situ) PMID:24694561; 1 more
- Wnk1: (TS22, RNA in situ) PMID:14681479
- Wnt7a: (TS22, RNA in situ) PMID:14681479; (TS22, RNA in situ) PMID:17953485
- Wnt7b: (TS22, RNA in situ) PMID:14681479; (TS22, RNA in situ) PMID:17953485
- Wnt8a (WNT family member 8A): (TS22, RNA in situ) PMID:14681479
- Yars1: (TS22, RNA in situ) PMID:14681479
- Ywhae: (TS22, RNA in situ) PMID:14681479
- Ywhag: (TS22, RNA in situ) PMID:14681479
- Ywhah: (TS22, RNA in situ) PMID:14681479
- Zdhhc2: (TS23, RNA in situ) PMID:21862448; (TS25, RNA in situ) PMID:21862448; 1 more
- Zeb2: (TS22, RNA in situ) PMID:14681479
- Zfand5: (TS22, RNA in situ) PMID:14681479
- Zfp2: (TS28, RNA in situ) PMID:3409867
- Zfp24: (TS28, RNA in situ) PMID:18096443
- Zfp358: (TS22, RNA in situ) PMID:14681479
- Zfp558: (TS22, RNA in situ) PMID:14681479
- Zfp788: (TS22, RNA in situ) PMID:14681479
- Zhx3: (TS22, RNA in situ) PMID:14681479
